microRNA set: ADCY6
Species: Homo sapiens
Database: miEAA, miRTarBase mature

microRNAs (13):
- hsa-miR-124-3p
- hsa-miR-182-5p
- hsa-miR-3183
- hsa-miR-335-5p
- hsa-miR-4287
- hsa-miR-4685-3p
- hsa-miR-4723-3p
- hsa-miR-483-3p
- hsa-miR-5089-3p
- hsa-miR-6769b-3p
- hsa-miR-6885-3p
- hsa-miR-7111-3p
- hsa-miR-96-5p
